spindle organization
Danio rerio, ZFIN single-gene phenotypes, by affected structure or process

A process that is carried out at the cellular level which results in the assembly, arrangement of constituent parts, or disassembly of the spindle, the array of microtubules and associated molecules that forms between opposite poles of a eukaryotic cell during DNA segregation and serves to move the duplicated chromosomes apart.

Identifier: GO:0007051
Synonyms: spindle organisation
Parent terms: is a microtubule cytoskeleton organization; is a cell cycle process
Child terms with annotated genes: mitotic spindle organization (7); spindle assembly (5); spindle elongation (1)
Aspect: biological process

Genes whose perturbation gives this phenotype (1):
- stil (STIL centriolar assembly protein): (disrupted) stil<cz65/cz65> (AB) ZDB-PUB-070629-19; (disrupted) stil<cz299/cz299> (AB) ZDB-PUB-070629-19

Further genes annotated to more specific terms (8):
cenph espl1 ewsr1a mybl2b pdcd2 plk1 sass6 top2a
